Organism: Canis lupus familiaris
Source: Gene Ontology annotations
Aspect: biological process
Evidence codes: IBA biological aspect of ancestor; IEA electronic annotation

Genes annotated directly (2):
- TGFBRAP1 (transforming growth factor beta receptor associated protein 1): involved in, IBA; IEA
- VPS8 (VPS8 subunit of CORVET complex): involved in, IBA; IEA

Genes annotated directly: involved in, IEA (5):
ANKFY1, RAB4B, VPS39, VPS41, VPS4A

GO term: endosomal vesicle fusion
The homotypic fusion of endocytic vesicles to form or add to an early endosome.
Identifier: GO:0034058
Synonyms: endosome vesicle fusion
Parent terms: is a vesicle fusion
